EPLC272H
Homo sapiens, Harmonizome dataset CCLE Cell Line Gene Expression Profiles

disease: carcinoma, epidermoid (Cell Line Ontology, CLO_0002942)

Set type: cell line
Association: gene-cell line associations by differential expression of gene across cell lines
Measurement: gene expression by microarray

High expression (452):
OR5I1, LOC151484, LOC100652911, TAS2R40, LOC100130264, LINC00301, TEDDM1, UTS2R, KRABD1-AS1, LINC00486, RELT, LOC100505835, FANCD2OS, ANAPC15, GPR32, SMCO1, CCDC13, SEPTIN12, C20orf202, IL36G, ORC5, HTR3B, SPATA32, DNAJC2, LOC100506403,
TSSK2, LINC03122, CIMAP1A, GPRC6A, ZSCAN21, ALKBH4, KRT6B, POP7, TEX55, FHIP1A, CST13P, ZBED8L, POLR2J, PCDHGB6, LOC441025, MROH2B, PCDHGA9, PRSS54, LOC100506371, ARTN, PRDM14, PRSS37, EGFLAM-AS2, SPRR4, S100A7A,
LRRC52, HOTAIRM1, MGC34800, LOC643923, CARMIL2, PRSS58, OR1D2, ANO1, TRBV10-2, COPS6, BSND, PPIF, SLC5A2, LOC100505515, LINC00615, IL24, CRHR2, CSNK1G2-AS1, LAMTOR1, ZNF394, LRRC3, KIF2B, HIVEP3, LOC729173, XDH,
TMC2, SV2B, REXO1, EXOC3L2, LRRC55, OSBP2, CLDN12, CHAD, OR6W1P, SNORA71B, SCN10A, LINC00410, SLIRP-OT1, RNASE7, HOXB1, RAB3IL1, C3orf22, SMURF1, MRPL21, MOBP, UNC45B, AVPR1B, MYEOV, LOC338963, DEFB132,
SPRR2G, CXCL1, CYP2A13, TEX26, NTSR2, DHH, SLC10A1, OR2F1, LMF2, IL1B, RNF121, B3GNT4, MBL1P, DDX31, ZSCAN25, PCDHGC5, KRT6C, SPMAP2, MYO19, PPP1R35, KRT82, GJB4, LOC100505851, VWA3A, ZNF625,
LOC100505853, TBX6, MCM7, NADSYN1, IL18BP, LOC100506557, KCNJ15, SSTR5, FEZF2, OR10J1, PGLYRP3, SPEF1, NLRP8, LOC100652824, LINC00851, TTLL2, TACR3, CCL7, HCG4, ZSWIM2, DCD, SEC14L3, LINC00161, NUMA1, FNDC8,
ASB12, PRDM10-DT, SUN5, HECTD3, ZNF366, MTERF1, FEZ1, CLCA3P, TMPRSS11B, CPT1A, ZNF655, KLK4, TMEM277P, LOC100506122, SPO11, ASB10, ACOD1, POM121L12, SYT14, LOC100507513, SLC6A1, GFAP, IL1A, GRIP2, LOC100506016,
DRD5, TAF6, LINC00593, PILRB, PIK3CD-AS1, GTPBP10, ZP4, GAL, OR52A1, APLNR, TRAV6, IGHMBP2, ZNF717, VPS50, MIP, MYH16, PTHLH, CPSF4, NFKBIA, FGF22, STARD6, PROSER3, DMRTB1, BUD31, NUP210P1,
LTO1, TICAM1, DEFB118, ANKRD53, ASCC2, CABP5, CCL13, DMP1, HS3ST2, GPR21, FBXL18, LILRB3, DDA1, LHX5, TAS2R16, MEPCE, VWA3B, SPRR2A, CSN1S2AP, MMP25, MBD3L1, CDC20, FLJ20712, PITPNB, CXCL6,
TCOF1, REG3G, SH3RF2, CCL2, RLF, PRAMEF11, SELE, SYT2, RANGAP1, IFT22, MRPL48, TVP23C, RSPH6A, OR11A1, RHCG, SLC5A10, MKNK1, CROT, IER3, SNORC, CLPS, TFAP2D, TMEM252, ATXN8OS, REDIC1,
COL27A1, CFAP58, ARPC1A, ZMPSTE24, CAP1, FLG2, EFCAB5, CCDC9B, HROB, KNG1, LOC100507140, PLOD3, GIGYF1, MORC2-AS1, POMK, DNAJC27-AS1, FGF6, SPRR1B, LOC100505685, LIPF, LOC100130964, GSTA3, BPIFC, PDZD7, LHFPL5,
ARR3, CCL11, UBE2NL, FAM181B, WDR87, WNT7B, PLCZ1, PICK1, LIF, CFAP251, PRMT8, C10orf62, EDN3, ASB2, EPHB4, TRAPPC14, S100A12, APOBEC3B, TPCN2, KRTDAP, BAIAP2L1, TSSK4, TLR2, CLEC4GP1, GK2,
FAM194C, SULT4A1, RBM48, NPFF, LOC286149, SPAG5-AS1, AMZ1, GPR50, GALP, BMP15, CCDC172, NEU2, ZGPAT, AKAP9, PGLYRP4, AIPL1, G6PC1, CHRNB4, CCL8, OR7A10, GDF10, RHO, ZC3H12A, KNSTRN, RPS6KA4,
PAX4, DNAJB8-AS1, SLC12A1, PRKACG, ZNHIT1, BCL6B, ZNF469, CTTN, APOBEC3A, HIPK4, PAPPA, FREM3, SLC22A14, PPP1R3A, LOC100129617, LOC100506895, HTR3C, RTEL1, LOC100505878, SAV1, CCL19, LOC100505918, LOC100505711, GZMK, CRNN,
SCN8A, CLNK, SLC4A1, LOC100506351, LMNTD1, TPSD1, CDC42BPG, MAPKBP1, RBMY3AP, DGCR5, DUOXA1, ARMC2, COXFA4L3, S100A8, COL17A1, IL1R2, NMRK2, BPIFB2, DSCAM, PCDH12, RCVRN, LINC02912, WFDC2, GOLGA7B, TRIT1,
CPB1, ESRRB, SERPINA1, C6orf47, CRH, SLC25A13, LOC100507156, TACR1, CYB561A3, FLJ32790, GNB2, GOLGA6L2, OR1A1, KRT6A, TMEM138, RUNX1-IT1, LINC00184, KCNV2, GPR25, CYP1A1, CACNA1S, EDDM3A, CLEC1A, CUX1, DNAH10,
KLK9, LINC00293, LCE3D, ATP5MF, LOC100506431, LOC339593, CASR, LINC00320, ATG101, MUC12, ZNF256, ZNF365, HMGB4, PPIE, FADD, NEU3, TLX3, FBXO40, CBLIF, VGLL2, KRT75, MYH1, VSX1, CD6, TTC22,
KRTAP19-3, BARHL1, HIP1R, GRID2, HMGXB4, NPTX2, RBP5, AANAT, EFNA2, TPRA1, KCNA5, PTGER1, HUS1B, ZNF544, MAFK, SERPINA4, S100A9, ABCB11, MGC16142, LYPD5, LMTK2, TPST1, STAC2, SIGLEC16, SDC4,
SCTR, SCNN1D

Low expression (255):
HDHD2, SOS1, KLHDC10, RPRD1A, ATP5F1A, ASB3, HS2ST1, CDK13, TMEM11, THG1L, COX7A2L, PGD, TRAPPC8, ITGA9, HBG2, METTL25, ZMYM4, RAD50, ARHGAP35, SPAST, ZC3H10, SMAD2, CSTPP1, USP22, MAP2K3,
ACYP2, KIN, FBXL4, RELCH, STRN, RNF146, RFX7, PPA2, YEATS4, NXNL2, LMBR1, DHRS7B, DNAJC14, PDE6D, TCAIM, TAB2, CAND1, TBC1D5, NARS1, SAMTOR, CAPZA2, USP45, ZNF565, RMC1, AASDH,
GXYLT1, FBXO11, U2AF1L4, IMMP2L, TOP2B, CALHM4, GALNT1, TMX4, ZNF227, IFT54, PHF21A, WARS2, FAM234A, HSF2, BTBD1, MRPL19, LRRC63, RBFA, TIA1, POT1, CLHC1, ZNF397, SERAC1, LRRC37B, PREPL,
ARK2N, BORCS7, ZNF638, MFF, RBBP8, NDUFB10, ZNF277, RAP1GDS1, ATP5F1C, RNF138, XRCC5, LAMTOR5, WNK1, IDH1, TBC1D17, ZC3H7A, AGO3, PAN2, RASA1, MARF1, KIF2A, PEX12, SNX16, DRAM2, UBE3D,
LAMTOR2, FLYWCH2, STAU2, CHIA, RBM33, TPGS2, CCNI, BBS4, LANCL1, WDR7, HEMK2, HIPK1, DDX4, MEF2A, DYM, BAX, CREM, APPBP2, ELP2, DISP1, SLC33A2, NR2E1, RAB40A, EIF1B, THYN1,
ZSCAN30, HINFP, GTF2A1, STRIP1, DCPH1, SCLT1, CUL3, PCCB, MED18, PIGF, DPY19L3, IFT38, PPM1D, SRBD1, MED28, REPIN1, STK16, PCBP1, TMEM64, FIG4, CNOT4, GTF2B, IMMT, DNAAF10, SSX5,
RETREG2, FDX1, ZBTB11, POLR3GL, METTL9, CISD2, ACBD5, CSDE1, TDRD3, TRIP12, CRELD1, DYNLT2B, EHBP1, KANSL3, SETDB1, ZNF668, CNDP2, PUM2, MBD5, G3BP2, WAC, PLEKHM3, TRAF7, FAM229B, ATP5F1B,
RPGRIP1L, INSIG1, POGZ, LCORL, DYNC2LI1, LOC100507557, ERN1, STXBP5, ABHD14A, HDDC2, ELOVL6, DCTN5, AASDHPPT, LAG3, TAF3, ANKRD46, ZRANB3, DGUOK, SMARCAL1, USP39, DECR2, ZNF510, HINT3, FGD5-AS1, ZNF226,
MED21, DNAJC21, DDX25, GRSF1, CAMKMT, PAFAH2, BIRC6, AZI2, MRPS35, VPS54, COX18, ZNF24, APOC1, RCBTB1, IFT172, PSMA5, ZFAND2B, RHPN1-AS1, SESN1, STX7, NDUFAF7, PHACTR4, SMIM26, NDUFA10, DCK,
SPATS2, AHCYL2, YTHDF2, DBP, FBXL20, RBM7, UBN2, SPG21, ZNF780A, FYRD1, SCAF8, TMX3, RNF103, TMTC4, GTF3A, OAZ3, TCAM1P, RNF168, TXNL4A, PEX5L-AS2, SNRNP27, IER3IP1, RPL22, SH3BGR, ANKRA2,
ATF1, EXOC4, PAQR6, KRCC1, EIPR1
